Organism: Homo sapiens
Source: Harmonizome dataset GeneRIF Biological Term Annotations
Set type: biological term
Association: gene-biological term associations from literature-supported statements describing functions of genes
Measurement: association by literature curation

Genes (8):
- B2M (beta-2-microglobulin)
- HLA-A (major histocompatibility complex, class I, A)
- HLA-B (major histocompatibility complex, class I, B)
- IFIT3 (interferon induced protein with tetratricopeptide repeats 3)
- MAPK8 (mitogen-activated protein kinase 8)
- NFKB1 (nuclear factor kappa B subunit 1)
- NFKBIA (NFKB inhibitor alpha)
- PDCD2L (programmed cell death 2 like)

Gene list: daudi
